Transcription factor: HOXD11 (homeobox D11)
Species: Homo sapiens
Database: ChEA3, GTEx co-expression library
Content: the 300 genes whose expression follows the factor's most closely across GTEx samples

Co-expressed genes (299):
HOXD10, HOXD9, HOXA11, HOXD13, FRMD6-AS2, ESR1, TMEM200B, HOXD12, MASP1, HOXA13, PBX1, ADAM33, HOXA10, PGR, HAND2-AS1, GJC1, ROR2, HOXD3, RSPO1, HOXA11-AS, ATP2B4, DENND2B, HOXD4, OSR2, IL17RD,
TBC1D1, SOCS2-AS1, MEIS1, SAXO6, DCHS1, HOXB-AS3, BNC2, KIZ, EMX2, LINC01798, FOXP2, COL6A1, MAB21L2, NXN, SUPT20HL1, TRPC4, SERTM2, MRGPRF, GLB1L2, GLI3, SERTAD4-AS1, BAG2, COL5A1, ADAMTS19, PGM5-AS1,
MID1, HAND1, LINC01797, EBF4, GPR161, SMIM28, SHISAL1, EMILIN1, CDKL1, MEIS2, HAND2, KCNG1, RAMP1, SUPT20HL2, TSHZ3, CHRDL2, SSC5D, TGFB1I1, CPA6, ANKFY1, TCF23, RAP2C, RAB23, FBXL22, PLA2G2C,
TEAD3, RPRM, LIPI, PTGFRN, TACR2, CHD3, RERG, NTSR1, MYLK, HOXA6, CACNA1C, ILK, SLC37A3, PDLIM7, LINC02310, ZNF516, NKX3-2, NKX2-3, MRGPRF-AS1, DIO3OS, TBL1X, DCP1B, TSPAN2, CNN1, ACTG2,
NFATC4, SYTL4, LIMS2, KCNMA1, COL6A2, NT5DC3, TNRC18, KLHL13, KLHL23, LRCH2, USP3-AS1, HOXA9, KANK2, LINGO2, AR, FAM138B, PTK7, SULF2, LINC01475, LBR, ABL1, SMO, RIPOR3, BCL9, TES,
PGM5, ADGRA2, OLFML2A, FXYD6, GATA2, CSRP1, PTMS, LINC02171, STON1, CTPS1, MUS81, CAPN6, ISLR, JCAD, ARHGEF25, SNAPC2, CD27-AS1, NXNL2, PLA2G4A, PDZRN3, NUMA1, PRLR, INTS11, HMCN2, OPTC,
THUMPD1, PRICKLE2, MITF, FZD7, PTGER3, DVL2, PTBP2, RRP8, SPOP, COL16A1, MYL6, JAZF1, CD81, CEP89, LINC01799, EVX2, STK26, SOCS2, WT1, CACNA1H, ZFX, SPON2, MANBAL, TTC28-AS1, CUX1,
ZBTB26, NRP2, ARHGAP6, PPP1R12B, RNF150, SRF, BOC, PARVA, MEIS3, PRSS23, ZNF496, ZEB1, ADAMTS19-AS1, ADAMTSL5, SMTN, PACERR, STRA6, NME4, SOX13, LRP6, FOXF1, PDS5B, EMX2OS, FRMD7, WT1-AS,
VPS13B, PDLIM4, SCMH1, CDK8, BMPR1A, SRRM1, C1GALT1C1L, SRC, FENDRR, ZNF214, TRIOBP, PIEZO1, ZNF558, NPR2, CORO1C, ZNF320, MAMDC2, HOXB3, SETBP1, HOXD8, SEMA3C, DVL3, LZTS2, ZFTA, SMARCE1,
TRMT61A, RERE, ADAMTS9-AS2, ALDH1A2, DCHS2, RAI2, GAS1RR, LINC02135, KCNMB1, SRSF1, PAMR1, EVX1, ZNF512, KCNMA1-AS1, ZFP36L1, SEMA4C, TIAL1, HOXA-AS3, RAB34, ZNF248, ZNF519, CHRM2, SH3PXD2A, GSTM2, WDR27,
MOXD1, CNTROB, ISL1, CBFA2T2, LEFTY2, LINC00908, GTF2A1L, TIA1, PALLD, SLC24A3, SRSF4, P3H2, MED22, NBL1, SETD1B, PHF2, CCDC102A, METTL24, ABCC4, TEAD2, NEURL1B, KCNK6, LAMA5, HP1BP3, LCMT1-AS2,
KCNQ4, SVIL, PARP16, BMP3, ZNF219, EPHB4, MYOCD, FREM1, LAYN, GLP2R, SAP30L, ANAPC4, STON1-GTF2A1L, LDB1, CEP135, TBC1D19, CCDC9B, SNCAIP, COMMD6, ACTN1-DT, ANTXR2, TMEM123, NINL, OSBPL5
